microRNA set: 4-hydroxybenzoate decaprenyltransferase activity (GO:0002083)
Species: Homo sapiens
Database: miEAA, GO Annotations indirect mature

microRNAs (3):
- hsa-miR-26b-5p
- hsa-miR-93-5p
- hsa-miR-99a-5p
